ESRRA (Homo sapiens): relations recorded in MSigDB transcription factor motif sets

ESRRA controls expression of AAMP; ABAT; ABCC5; ABCF3; ABHD17B; ABHD3; ABHD8; ABL1; ABR; ABRA; ABTB2; ACAT1; ACE2; ACKR3; ACO2; ACOT8; ACR; ACTR1A; ADAM15; ADAM9; ADAMTS14; ADAMTSL3; ADAMTSL5; ADCY1; ADGRA2.
ESRRA controls expression of ADGRL1; AFG3L2; AFP; AGAP2; AGAP3; AGBL2; AGPS; AHCYL1; AIFM1; AIFM3; AK2; AKAP1; ALDOA; ALPG; ALX4; AMER1; AMPD3; AMPH; AMY2A; ANGPT1; ANK3; ANKRD13A; ANKRD28; ANO4; ANPEP.
ESRRA controls expression of ANXA9; AOC2; AP1B1; AP1G2; AP1S2; AP2M1; APBA2; APEX2; APP; AQP7; ARF3; ARF6; ARFGAP2; ARHGAP18; ARHGAP24; ARHGAP6; ARHGEF12; ARHGEF38; ARL8A; ARRDC1-AS1; ARX; ASCC1; ASIC1; ASTN2; ASXL1.
ESRRA controls expression of ASXL2; ATAD2; ATAD5; ATAT1; ATF3; ATF6; ATP1A3; ATP1B1; ATP5F1A; ATP5F1B [PMID 12745923, 16890199]; ATP5F1C; ATP5MC1; ATP5MC2; ATP5MC3; ATP5MF; ATP5MJ; ATP5MK; ATP5PB; ATP5PF; ATP6AP2; ATP6V0C; ATP6V1A; ATP6V1B1; ATXN7L2; AUH.
ESRRA controls expression of BAG5; BAIAP2L2; BCAR3; BCKDHA; BCKDHB; BCL2L13; BCL6; BCL9; BDNF; BEND6; BEST3; BHLHE40; BLCAP; BLTP3A; BMPR1B; BNC2; BNIP3; BOC; BPIFA2; BPNT2; BRAF; BRME1; BTBD3; BTG2; BUB1B.
ESRRA controls expression of BZW2; C12orf50; C19orf18; C1QTNF7; C1orf116; C1orf21; C6orf136; C6orf47; C7orf33; C9orf85; CA2; CACNB2; CALCA; CALCB; CALHM1; CALM2; CALU; CAMK2G; CANX; CAPN12; CASQ2; CATSPER2; CBX6; CCBE1; CCDC106.
ESRRA controls expression of CCDC38; CCDC92; CCDC9B; CCL20; CCNB1IP1; CCNE1; CCSER2; CD37; CD86; CDC42BPA; CDC42EP1; CDC42EP3; CDH13; CDH16; CDH20; CDH24; CDH6; CDHR1; CDHR5; CDIN1; CDK13; CDK14; CDK15; CDK16; CDKL5.
ESRRA controls expression of CDKN1A; CEBPB; CEL; CEND1; CEP97; CFP; CGN; CHAT; CHCHD10; CHCHD4; CHD2; CHGA; CHMP2A; CIAO2A; CIPC; CIZ1; CKB; CKMT1A; CKMT1B; CLC; CLCN2; CLDN4; CLDND1; CLIC1; CLIC4.
ESRRA controls expression of CLIP1; CLPTM1; CLTC; CLUH; CNN1; CNOT9; CNTF; CNTFR; CNTLN; CNTN2; CNTN4; CNTN6; COA8; COLQ; COMMD3; COMTD1; COPS7A; CORO7; COX14; COX4I1; COX5B; COX7B; COX8A; CPNE1; CRABP2.
ESRRA controls expression of CREB3; CREB3L3; CRH; CRTAC1; CRTAM; CS; CSF2; CSMD3; CSNK2A1; CSRNP1; CSRNP2; CSRNP3; CSRP3; CTDSPL2; CTNNA3; CTSD; CUTA; CX3CL1; CXXC5; CYC1; CYP1A1; CYP21A2; CYP39A1; CYTH2; DAAM1.
ESRRA controls expression of DACT1; DAZAP1; DCHS1; DCT; DCTN1; DCTN2; DCUN1D1; DCUN1D4; DDB1; DDIT3; DDIT4L; DENND2B; DENND2D; DEXI; DGCR8; DGKI; DHRS11; DHX35; DIAPH1; DIPK1B; DIRAS1; DLAT; DLC1; DLG2; DLK2.
ESRRA controls expression of DLX1; DLX4; DMD; DMPK; DMRT2; DNAI7; DNAJA2; DNAJB13; DNAJB8; DNAJC11; DNAJC27; DNASE1; DNER; DNM1; DNMT3A; DOK4; DOLK; DPF3; DRAM2; DTNB; DUSP3; EDARADD; EEF1A2; EEF1G; EFNB2.
ESRRA controls expression of EIF4E; EIF4H; ELAVL1; ELAVL3; ELAVL4; ELF3; ELF4; EMC8; ENO3; EPC2; EPHA7; EPN3; EPS8L2; ERBB4; ERGIC1; ERRFI1; ESAM; ESRRB; ESRRG; ETFDH; ETV6; EWSAT1; EXTL2; F2; FABP3.
ESRRA controls expression of FAM162A; FAM193B; FAM81A; FANCD2; FBH1; FBLN1; FBLN5; FBRS; FBXL17; FBXL19; FBXL5; FBXO24; FBXO30; FBXW4; FCHSD2; FGD2; FGF12; FGF7; FGF9; FGFR3; FGG; FGL1; FH; FHDC1; FHL1.
ESRRA controls expression of FHL3; FNDC5; FNDC7; FOXA1; FOXD3; FSTL1; FSTL3; FUT11; FXYD1; FZD9; G0S2; GABARAPL1; GABBR2; GABPA; GABRA3; GAPDH; GASK1B; GBF1; GDPD1; GEMIN7; GFAP; GFPT2; GJB2; GK; GLI1.
ESRRA controls expression of GLUD1; GMFG; GNA13; GOLGA4; GOSR1; GOT1; GPATCH2L; GPBP1L1; GPR153; GPR157; GPR162; GPR52; GPR55; GREM1; GRIA4; GRID2; GRIK3; GRM8; GSE1; GSTO2; GTF2IRD1; GTPBP1; H4C3; HAS1; HCN1.
ESRRA controls expression of HCN4; HCRTR1; HDAC11; HECTD2; HHATL; HIBADH; HIGD1A; HIPK2; HMGB3; HNF1B; HOXA10; HOXA2; HOXA3; HOXA5; HOXB3; HOXB5; HOXC10; HOXC13; HOXC5; HOXD10; HOXD3; HP; HPCAL4; HPN; HPX.
ESRRA controls expression of HRC; HRH3; HS6ST2; HSPA9; HSPB7; HSPD1; HSPE1; HTATSF1; HTR1B; HYCC2; ID3; IDH3A; IDH3G; IFFO1; IFRD1; IKZF2; IL11; IL17A; IL21R; ILRUN; ILVBL; IMMT; INCA1; INO80; INPP5F.
ESRRA controls expression of INSR; IQSEC1; IRAG1; IRF2BPL; ISCU; ITGA3; ITGA7; ITGB1BP2; ITGB6; ITPKA; JADE2; JAKMIP2; JARID2; JMJD1C; JPH2; KAT6A; KCNC1; KCND3; KCNE5; KCNG4; KCNH2; KCNH7; KCNIP2; KCNK1; KCNK5.
ESRRA controls expression of KCNMB2; KCNMB3; KCNN1; KCNN3; KCNQ1DN; KCTD6; KDM5A; KDM5C; KIAA0586; KIF1C; KIF3B; KIF5A; KIF5B; KIF6; KIN; KIRREL3; KIRREL3-AS3; KLC4; KLF12; KLF7; KLHL36; KLHL41; KLHL7; KLK15; KLK3.
ESRRA controls expression of KMT2A; KMT2E; KRIT1; KTN1; LAMB2; LAMTOR3; LCA5; LCN2; LDB3; LETM1; LHX1; LHX2; LIFR; LIMK1; LINC00303; LINC00472; LINC00487; LINC01101; LMNTD1; LMO3; LORICRIN; LRCH4; LRFN4; LRFN5; LRP5.
ESRRA controls expression of LRPPRC; LRRC41; LRRTM3; LTBP3; LTN1; LUC7L3; LYG2; LYSMD1; MADD; MAEA; MAL; MANF; MAP1A; MAP1B; MAP4K2; MAP4K3; MAP4K5; MAPRE1; MARCHF1; MARCKSL1; MASP1; MAST1; MB; MBD6; MCC.
ESRRA controls expression of MDH1; ME3; MECOM; MED13; MED26; MEF2C; MEF2D; MEIS2; METAP1; MFAP5; MFF; MFN1; MFSD8; MGST3; MIDEAS; MIR22HG; MITF; MLLT6; MLST8; MLX; MMP24; MNT; MOB2; MPP2; MPPED2.
ESRRA controls expression of MPRIP; MREG; MRFAP1; MROH5; MROH7; MRPL12; MRPL14; MRPL2; MRPL34; MRPL37; MRPL47; MRPL48; MRPS21; MRPS28; MSI2; MSX1; MT-CO1; MT-ND1; MT-ND2; MTCH2; MTRES1; MTSS2; MTTP; MTUS1; MTX2.
ESRRA controls expression of MYADM; MYBPC2; MYF5; MYH13; MYL1; MYL3; MYLK; MYOM3; NAA25; NAA30; NAA50; NACC2; NAE1; NALF2; NAV1; NCDN; NCKAP5; NCOA2; NCOA6; NDFIP1; NDRG2; NDUFA3; NDUFA5; NDUFB3; NDUFB5.
ESRRA controls expression of NEDD9; NEFM; NEK2; NEURL1; NEUROG2; NFE2L1; NFIL3; NFIX; NFYA; NHERF1; NIPSNAP1; NIPSNAP2; NKAIN3; NKX6-3; NNAT; NOG; NPAS2; NPTX2; NR0B1; NR1I2; NR2C1; NR2C2; NR4A1; NR5A2; NRAP.
ESRRA controls expression of NREP; NRG1; NRP1; NRSN2; NRXN1; NRXN2; NTF3; NTMT1; NTNG2; NUFIP2; NXPH4; NYAP1; OARD1; OAT; OBSCN; ODAD3; ODF1; OGDHL; OLAH; OPHN1; OR10A5; OR3A2; OSGIN1; OSM; OSR2.
ESRRA controls expression of OTX1; OXA1L; PACS1; PALS2; PANK1; PARD6A; PAX6; PAX7; PBX4; PCBP4; PCDH7; PCSK2; PCSK4; PCSK5; PDHX; PDIA3; PDZK1; PEX26; PFN1; PGAP2; PGF; PGK1; PHACTR3; PHB1; PHF5A.
ESRRA controls expression of PHF6; PIEZO1; PIM1; PIM3; PIP4K2A; PIPOX; PITPNM1; PITX2; PKN1; PKNOX2; PLA2G12A; PLA2G2E; PLCB3; PLCXD2; PLEC; PLPPR2; PLXND1; PMEPA1; PNKD; PNMA8A; PNOC; PNRC1; POLD4; POLR3D; POU3F2.
ESRRA controls expression of POU5F1; PPA1; PPARGC1A; PPM1B; PPM1E; PPM1L; PPP1CB; PPP1CC; PPP1R16B; PPP2CA; PPP2R3A; PPP2R5D; PPP3CC; PPP4R3A; PPTC7; PRDM14; PRDM16; PRDM9; PRG2; PRKAB1; PRKCSH; PRKG2; PRLR; PRMT1; PRPSAP1.
ESRRA controls expression of PRR7; PRRC2C; PRRX2; PSD3; PSIP1; PVALB; PYGM; R3HDM2; RAB10; RAB11FIP5; RAB22A; RAB35; RAB3A; RAB6B; RABGGTB; RADIL; RANBP1; RANBP10; RAP1GAP; RAP1GAP2; RAP2C; RAPGEF5; RAPH1; RARA; RASAL1.
ESRRA controls expression of RASGRP2; RASSF1; RB1CC1; RBFOX1; RBM39; RBM4B; RBMS1; RBMX; RBP3; RBPMS; RCAN2; RCOR2; RELL2; RELT; REM2; RFX1; RFX5; RGS3; RGS4; RGS7; RHCG; RHO; RHOG; RHOQ; RHOT1.
ESRRA controls expression of RILP; RIMS2; RIMS4; RIN2; RIPOR1; RND3; RNF121; RNF128; RNF139; RNF14; RNF19B; RNF2; RNF4; RNF44; RNGTT; RP1L1; RPE; RPH3A; RPL27A; RPL32; RPP25L; RPRD2; RPS14; RPS4X; RPS6KA2.
ESRRA controls expression of RPS6KA5; RRAGD; RRBP1; RREB1; RS1; RTKN; RTN3; RTN4R; RTP3; RUNX1T1; RXFP4; RYR3; S100A5; SAG; SAP18; SARNP; SART3; SAT1; SATB1; SCAI; SCAMP5; SCFD2; SCN5A; SCNM1; SCNN1G.
ESRRA controls expression of SCT; SCUBE3; SDHB; SDHD; SDK1; SEC61A1; SELENOI; SEMA3F; SEMA7A; SENP1; SERINC2; SERPINC1; SF3B4; SGIP1; SH2B2; SH2B3; SH2D2A; SH3GL2; SH3RF2; SHB; SIK2; SIK3; SIRPA; SIX6; SLC10A7.
ESRRA controls expression of SLC16A13; SLC16A6; SLC16A8; SLC22A11; SLC24A4; SLC25A13; SLC25A27; SLC25A3; SLC25A4; SLC25A5; SLC26A3; SLC26A6; SLC27A4; SLC29A2; SLC2A13; SLC2A4; SLC30A3; SLC31A1; SLC31A2; SLC37A2; SLC38A3; SLC41A1; SLC4A3; SLC6A8; SLC6A9.
ESRRA controls expression of SLC7A9; SLC9A3; SLC9A7; SLCO2A1; SLCO3A1; SLITRK1; SMAD7; SMARCA1; SMARCA5; SMARCC2; SMIM3; SMOC1; SMPD1; SNPH; SNTG1; SNX18; SOCS2; SOCS4; SOD3; SORCS1; SORL1; SORT1; SOX12; SOX4; SOX5.
ESRRA controls expression of SP2; SP8; SPAG8; SPAG9; SPATA20; SPATA3; SPATA31G1; SPATA32; SPATC1; SPATS1; SPMIP6; SPRY4; SPTAN1; SRCIN1; SRPK2; SRSF6; SRXN1; SSR4; ST3GAL1; ST3GAL5; ST8SIA1; ST8SIA5; STAC2; STARD13; STAT5A.
ESRRA controls expression of STAU1; STEAP2; STIM1; STK32A; STK38L; STMN1; STRADB; STRN; SUB1; SUCLA2; SUN5; SYNGR1; SYNGR3; SYNPO; TAB3; TAFA1; TAFAZZIN; TAGLN2; TAOK1; TAOK2; TAOK3; TBC1D15; TBC1D22A; TBL1XR1; TBX5.
ESRRA controls expression of TBX6; TBXAS1; TCERG1; TCF7; TCF7L2; TEF; TEK; TF; TFEB; TFRC; TGM6; THPO; THRA; TIMM23; TIMM44; TIMM8B; TIMM9; TLCD5; TLL2; TLN1; TLR4; TLX2; TM2D2; TMCC1; TMED4.
ESRRA controls expression of TMEFF1; TMEM135; TMEM161B; TMEM182; TMEM187; TMEM196; TMEM270; TMEM35A; TMEM38A; TMEM43; TMEM50B; TMEM71; TMSB4XP4; TMTC1; TNNI1; TNNI3; TNRC6A; TNXB; TOMM40; TOMM70; TP53BP1; TPI1; TPM2; TPM3; TPM4.
ESRRA controls expression of TPPP3; TRAK2; TRAP1; TRERF1; TRIP10; TRMT10A; TRMT2A; TRPM4; TSC22D2; TSPAN12; TSPAN7; TSSK3; TTC19; TTL; TTLL7; TUBB4A; UBA1; UBAC1; UBE2D3; UBE2K; UBL3; UBQLN3; UCHL1; UCN2; UGP2.
ESRRA controls expression of UHRF2; UNC50; UNC5B; UQCR10; UQCRC1; UQCRC2; UQCRH; URGCP; USP2; USP25; USP3; USP31; USP37; USP51; USP8; UTS2B; VAMP1; VAMP2; VASP; VCL; VDAC1; VDAC2; VEGFA; VEZF1; VPS26C.
ESRRA controls expression of VSNL1; VSTM2L; VTA1; WBP1L; WBP4; WDFY3; WDFY3-AS2; WDR72; WDR77; WDR81; WDR82; WNT10A; WNT4; WTAP; WWC1; WWP1; XPR1; XYLT1; XYLT2; YBX2; YTHDF2; YTHDF3; YWHAG; YWHAH; YY1AP1.
ESRRA controls expression of ZBTB33; ZBTB40; ZBTB43; ZDHHC21; ZDHHC5; ZFP91; ZFYVE9; ZIC4; ZMAT3; ZMAT4; ZNF143; ZNF296; ZNF532; ZNF644; ZNF664; ZNF687; ZNF768; ZNF775; ZRANB1; ZRSR2; ZSWIM1; ZSWIM3.
ESRRA has its expression controlled by ARNT; ELK1; ESR1; ETS2; ETV4; ETV7; GATA1; GTF3A; HIF1A; HNF4A; IL10; MAX; MAZ; MSX1; MYB; MYC; NR2F2; NR3C1; PAX4; PITX2; POU2F1; POU3F2; PPARA; PPARG; REPIN1.
ESRRA has its expression controlled by RXRB; SF1; SPI1; SRF; TFAP4; TGIF1.